RQC complex
Macaca mulatta, Gene Ontology annotations

A multiprotein complex that forms a stable complex with large ribosomal subunits (60S in eukaryotes and 50S in prokaryotes) containing stalled polypeptides and triggers their degradation (ribosomal quality control). In budding yeast, this complex includes Cdc48p, Rkr1p, Tae2p, Rqc1p, Npl4p and Ufd1p proteins.

Identifier: GO:1990112
Synonyms: ribosome quality control complex; ribosome-bound quality control complex
Parent terms: is a protein-containing complex
Aspect: cellular component
Evidence codes: IBA biological aspect of ancestor; IEA electronic annotation

Genes annotated directly (3):
- TCF25 (transcription factor 25): part of, IEA; IBA
- NEMF (nuclear export mediator factor): part of, IBA; IEA
- LTN1 (listerin E3 ubiquitin protein ligase 1): part of, IBA; IEA
